# pectoral fin blood vessel

Organism: Danio rerio
Source: Alliance of Genome Resources curated wild-type expression
Aspect: zebrafish anatomy

Blood vessel part of pectoral fin.

Genes expressed here (1):
- fli1 (Fli-1 proto-oncogene, ETS transcription factor): (Pharyngula:Prim-5, RNA in situ) PMID:25147179

Further genes annotated to more specific terms (4):
aqp1a.1, ahr2, aqp8a.1, ren

Identifier: ZFA:0005301
Parent terms: is a anatomical entity; is a fin blood vessel; part of pectoral fin vasculature
Child terms with annotated genes: pectoral artery (4); pectoral vein (1)
